GO term: deoxycytidyl transferase activity
Species: Saccharomyces cerevisiae S288C
Database: Gene Ontology annotations
Description: Catalysis of the insertion of a dCMP residue opposite a template abasic site in DNA.
Identifier: GO:0017125
Parent terms: is a nucleotidyltransferase activity
Aspect: molecular function
Evidence codes: IBA biological aspect of ancestor; IDA direct assay; IMP mutant phenotype

Genes annotated directly (1):
- REV1 (deoxycytidyl transferase): enables, IMP PMID:20388628; IDA PMID:8751446; IBA
